# Dendritic cells, Spleen

Organism: Homo sapiens
Source: singleCellBase
Tissue: Spleen

Markers, PMID 29808007 (1):
FCER1A

Markers, PMID 31892341 (2):
- CLEC9A (C-type lectin domain containing 9A)
- XCR1 (X-C motif chemokine receptor 1)

Markers, PMID 31892341 (2):
CD1C CLEC10A

Markers, PMID 31892341 (1):
- CCR7 (C-C motif chemokine receptor 7)

Markers, PMID 32406872 (2):
CD1C, SPI1

Subtypes: CD1C dendritic cells; CDC1; CDC2; Activated dendritic cells; Myeloid dendritic cells (MDCS)
Papers: Monocyte-derived IL-1 and IL-6 are differentially required for cytokine-release syndrome and neurotoxicity due to CAR T cells | scRNA-seq assessment of the Human lung, spleen, and esophagus tissue stability after cold preservation | Identification of pathogenic TRAIL-expressing innate immune cells during HIV-1 infection in Humanized Mouse by scRNA-Seq
